# ATP-dependent protein-DNA unloader activity

Organism: Canis lupus familiaris
Source: Gene Ontology annotations
Aspect: molecular function
Evidence codes: IEA electronic annotation

Facilitating the removal of a protein or protein complex from a DNA molecule driven by ATP hydrolysis. This can be achieved for example by introducing non-canonical DNA structures or generating torque to directly inhibit a protein-DNA binding interaction.

Genes annotated directly (1):
- WAPL (WAPL cohesin release factor): enables, IEA

Identifier: GO:0140083
Synonyms: ATP-dependent protein-DNA unloading activity; protein-DNA unloading ATPase activity
Parent terms: is a ATP-dependent activity, acting on DNA
